Organism: Homo sapiens
Source: Harmonizome dataset GeneRIF Biological Term Annotations
Set type: biological term
Association: gene-biological term associations from literature-supported statements describing functions of genes
Measurement: association by literature curation

Genes (186):
ABCC4 ABCG2 ACER2 ACVR1 ADRB2 AKT1 ALDH1A3 ALPK2 AMN APP AR ATF6 ATP2A2 BACE2 BCL2L11 BRCA1 CA9 CARM1 CCL5 CCND1 CD24 CDH3 CDKN2C CHEK2 CHST14
CKAP4 CLCN3 CLDN3 CLU CTRC CUBN CXCL8 CYP1A1 DACH1 DECR1 DEFA5 DEFB4A DMBT1 DMTF1 E2F1 EIF2AK3 EIF4E ELF5 ELK1 EPCAM ERBB2 ERBB3 ERN1 ERN2 ESR1
ESR2 FFAR3 FKBP1A FLT4 FOXA1 GATA3 GPX2 GSTM2 HDAC3 HIF1A HSD17B3 IFNG IGF1R IGF2R IL18 IL1B IL32 IL6ST INS INSR ITGA6 ITGAV ITGB3 KDM5B KLF4
KLK2 KLK3 KRT13 KRT19 KRT5 KRT77 KRT8 LCN2 LEP LFNG LGALS13 MAP1LC3A MBTPS1 MBTPS2 MCOLN1 MEPE MET MIRLET7B MKI67 MME MMP2 MMP7 MMP9 MSLN MTOR
MUC1 MUC16 MUC4 NAT1 NCAM1 NEWENTRY NHERF1 NHERF4 NOD2 NOS3 NPC1 NPPC NRIP1 NTRK3 NTSR2 PEBP1 PF4 PGR PIK3CA PKD1 PLAUR PLG PMEL PRKACA PROM1
PSEN1 QSOX1 RAB3D RACK1 RAD21 RARA RARB RARG RASSF1 RESP18 RET RYR1 RYR2 RYR3 S100A7 SCGB3A1 SCNN1A SEC14L2 SEC63 SERPINA1 SLC11A2 SLC12A2 SLC13A3 SLC22A1 SLC22A2
SLC22A6 SLC29A4 SLC2A4 SLC36A1 SLC8A1 SORT1 SOX9 SPDEF SPHK1 STIP1 SULT1E1 SV2C SYT2 SYVN1 TES TFF3 TLR2 TLR4 TMED5 TNC TNF TOX3 TP53 TP53INP1 TPCN1
TPCN2 TRIM29 TWIST1 VASH1 VEGFA VEGFC WNT7A YAP1 YIPF3 ZFHX3 ZNF703

Gene list: luminal
